GO term: aminocarboxymuconate-semialdehyde decarboxylase activity
Species: Canis lupus familiaris
Database: Gene Ontology annotations
Description: Catalysis of the reaction: 2-amino-3-carboxymuconate 6-semialdehyde + H+ = 2-aminomuconate 6-semialdehyde + CO2.
Identifier: GO:0001760
Synonyms: ACMSD activity
Parent terms: is a carboxy-lyase activity
Aspect: molecular function
Evidence codes: IEA electronic annotation

Genes annotated directly (1):
- ACMSD (aminocarboxymuconate semialdehyde decarboxylase): enables, IEA
